Organism: Homo sapiens
Source: Harmonizome dataset HMDB Metabolites of Enzymes
Set type: metabolite
Association: protein-metabolite associations by manual literature curation
Measurement: association by literature curation

Genes (34):
- APOA1 (apolipoprotein A1)
- APOA4 (apolipoprotein A4)
- APOA5 (apolipoprotein A5)
- APOB (apolipoprotein B)
- APOC3 (apolipoprotein C3)
- APOE (apolipoprotein E)
- CD36 (CD36 molecule (CD36 blood group))
- CEL (carboxyl ester lipase)
- CES1 (carboxylesterase 1)
- CETP (cholesteryl ester transfer protein)
- CPT1A (carnitine palmitoyltransferase 1A)
- CPT1B (carnitine palmitoyltransferase 1B)
- CPT2 (carnitine palmitoyltransferase 2)
- DGAT1 (diacylglycerol O-acyltransferase 1)
- DGAT2 (diacylglycerol O-acyltransferase 2)
- LIPA (lipase A, lysosomal acid type)
- LIPC (lipase C, hepatic type)
- LIPE (lipase E, hormone sensitive type)
- LIPF (lipase F, gastric type)
- LIPG (lipase G, endothelial type)
- LPL (lipoprotein lipase)
- MGLL (monoglyceride lipase)
- MOGAT1 (monoacylglycerol O-acyltransferase 1)
- MOGAT2 (monoacylglycerol O-acyltransferase 2)
- MOGAT3 (monoacylglycerol O-acyltransferase 3)
- MTTP (microsomal triglyceride transfer protein)
- P4HB (prolyl 4-hydroxylase subunit beta)
- PLB1 (phospholipase B1)
- PNLIP (pancreatic lipase)
- PNLIPRP1 (pancreatic lipase related protein 1)
- PNLIPRP2 (pancreatic lipase related protein 2 (gene/pseudogene))
- PNPLA3 (patatin like domain 3, 1-acylglycerol-3-phosphate O-acyltransferase)
- PNPLA4 (patatin like domain 4, phospholipase and triacylglycerol lipase)
- SLC27A1 (solute carrier family 27 member 1)

Gene list: TG(22:2(13Z,16Z)/18:2(9Z,12Z)/20:5(5Z,8Z,11Z,14Z,17Z))
Link: http://www.hmdb.ca/metabolites/HMDB54497
